Organism: Homo sapiens
Source: CellMarker 2.0
Tissue: Undefined
Condition: Breast Cancer

Marker genes (27):
- GLI2 (GLI family zinc finger 2): company (PMID )
- CXCR1 (C-X-C motif chemokine receptor 1): company (PMID )
- CXCR4 (C-X-C motif chemokine receptor 4): company (PMID ); experiment (PMID 20027313)
- GJA1 (gap junction protein alpha 1): company (PMID )
- GLI1 (GLI family zinc finger 1): company (PMID )
- ITGB3 (integrin subunit beta 3): reported as CD61; review (PMID 27866420)
- EPCAM (epithelial cell adhesion molecule): company (PMID ); review (PMID 21075331)
- DLL4 (delta like canonical Notch ligand 4): company (PMID )
- IL-6R-alpha: company (PMID )
- PON1 (paraoxonase 1): company (PMID )
- Integrin alpha 6: company (PMID )
- ITGB1 (integrin subunit beta 1): reported as CD29; review (PMID 27866420, 28476780)
- PROM1 (prominin 1): reported as CD133; company (PMID ); experiment (PMID 18241344, 20027313); review (PMID 27866420, 28476780)
- CD24 (CD24 molecule): company (PMID ); experiment (PMID 18241344, 20027313, 21314177, 21318907, 23589132, 24041801, 24144739, 26611661); review (PMID 19016515, 21075331, 21125672, 26516409, 27866420, 28476780, 29391738)
- PROCR (protein C receptor): experiment (PMID 20027313)
- CD55 (CD55 molecule (Cromer blood group)): review (PMID 27866420)
- ITGA6 (integrin subunit alpha 6): reported as CD49f; company (PMID ); review (PMID 21075331, 28476780)
- ALDH1A1 (aldehyde dehydrogenase 1 family member A1): reported as ALDH1; company (PMID ); experiment (PMID 26230297, 26611661); review (PMID 27866420, 28476780)
- THY1 (Thy-1 cell surface antigen): reported as CD90; company (PMID )
- FLOT2 (flotillin 2): reported as ESA; experiment (PMID 20027313, 26611661); review (PMID 21075331, 26516409, 27866420)
- ERBB2 (erb-b2 receptor tyrosine kinase 2): company (PMID )
- IL1A (interleukin 1 alpha): reported as IL-1 alpha; company (PMID )
- PTEN (phosphatase and tensin homolog): company (PMID )
- LGR5 (leucine rich repeat containing G protein-coupled receptor 5): company (PMID )
- CD44 (CD44 molecule (IN blood group)): company (PMID ); experiment (PMID 18241344, 20027313, 21314177, 21318907, 23589132, 24041801, 24144739, 26611661); review (PMID 19016515, 21075331, 21125672, 26516409, 27866420, 28476780, 29391738)
- BMI1 (BMI1 proto-oncogene, polycomb ring finger): company (PMID ); review (PMID 27866420)
- ALDH: experiment (PMID 24041801); review (PMID 21125672, 29391738)

Cell type: Cancer stem cell, Undefined, Breast Cancer
Papers: Brca1 breast tumors contain distinct CD44+/CD24- and CD133+ cells with cancer stem cell characteristics. Breast cancer research : BCR 2008 (PMID 18241344) | Stem cell markers: insights from membrane proteomics?. Proteomics 2008 (PMID 19016515) | Multiple lineages of human breast cancer stem/progenitor cells identified by profiling with stem cell markers. PloS one 2009 (PMID 20027313) | Stem cells in normal development and cancer. Progress in molecular biology and translational science 2010 (PMID 21075331) | Cancer stem cells: problems for therapy?. The Journal of pathology 2010 (PMID 21125672) | DNA-gold nanoparticle reversible networks grown on cell surface marker sites: application in diagnostics. ACS nano 2011 (PMID 21314177) | Evaluation of anticancer agents using flow cytometry analysis of cancer stem cells. Methods in molecular biology (Clifton, N.J.) 2011 (PMID 21318907) | Response of CD44+/CD24-/low breast cancer stem/progenitor cells to tamoxifen -and doxorubicin -induced autophagy. International journal of molecular medicine 2013 (PMID 23589132)
